# GO0030198 extracellular matrix organization

Organism: Homo sapiens
Source: miEAA, miRWalk GO mature

microRNAs (125):
hsa-miR-30b-5p, hsa-let-7e-5p, hsa-miR-373-3p, hsa-miR-29a-3p, hsa-miR-15b-5p, hsa-let-7a-5p, hsa-miR-92a-3p, hsa-mir-31, hsa-miR-128-3p, hsa-miR-484, hsa-miR-125a-3p, hsa-miR-182-5p, hsa-miR-26b-5p, hsa-miR-125a-5p, hsa-miR-769-3p, hsa-miR-203a-3p, hsa-miR-520c-3p, hsa-miR-126-5p, hsa-miR-31-5p, hsa-miR-138-5p, hsa-miR-126-3p, hsa-miR-744-5p, hsa-miR-320a-3p, hsa-miR-29b-3p, hsa-miR-193b-3p,
hsa-miR-30a-5p, hsa-miR-451a, hsa-miR-378a-3p, hsa-miR-93-5p, hsa-miR-18a-3p, hsa-miR-519c-3p, hsa-miR-30a-3p, hsa-miR-130a-3p, hsa-miR-135b-5p, hsa-miR-143-3p, hsa-miR-342-5p, hsa-miR-145-5p, hsa-miR-10a-5p, hsa-miR-149-5p, hsa-miR-221-3p, hsa-miR-122-5p, hsa-miR-21-5p, hsa-miR-155-5p, hsa-miR-106b-3p, hsa-miR-146a-5p, hsa-let-7g-5p, hsa-miR-98-5p, hsa-miR-192-5p, hsa-miR-519d-3p, hsa-miR-124-3p,
hsa-let-7b-5p, hsa-miR-19a-3p, hsa-miR-140-5p, hsa-miR-1260b, hsa-miR-17-5p, hsa-miR-196a-5p, hsa-miR-16-5p, hsa-miR-215-5p, hsa-miR-328-3p, hsa-miR-10b-5p, hsa-miR-877-3p, hsa-miR-331-3p, hsa-miR-125b-5p, hsa-miR-375-3p, hsa-miR-222-3p, hsa-miR-423-3p, hsa-miR-183-5p, hsa-miR-500a-5p, hsa-miR-199a-5p, hsa-miR-7-5p, hsa-miR-100-5p, hsa-miR-20a-3p, hsa-miR-338-3p, hsa-miR-15a-5p, hsa-miR-296-3p,
hsa-miR-3620-3p, hsa-miR-18a-5p, hsa-miR-27b-3p, hsa-miR-301a-3p, hsa-miR-3928-3p, hsa-miR-425-5p, hsa-miR-455-3p, hsa-miR-1226-3p, hsa-miR-532-3p, hsa-miR-346, hsa-miR-370-3p, hsa-miR-132-3p, hsa-miR-106b-5p, hsa-miR-24-3p, hsa-miR-218-5p, hsa-miR-29c-3p, hsa-miR-27a-3p, hsa-miR-148b-3p, hsa-miR-106a-5p, hsa-miR-103a-3p, hsa-miR-320b, hsa-miR-133a-3p, hsa-miR-99a-5p, hsa-miR-874-3p, hsa-miR-20a-5p,
hsa-let-7d-5p, hsa-miR-324-5p, hsa-miR-101-3p, hsa-miR-1301-3p, hsa-miR-197-3p, hsa-miR-34a-5p, hsa-miR-423-5p, hsa-miR-191-5p, hsa-miR-1296-5p, hsa-miR-615-3p, hsa-miR-210-3p, hsa-miR-204-5p, hsa-miR-9-5p, hsa-miR-372-3p, hsa-miR-421, hsa-miR-335-5p, hsa-miR-193a-3p, hsa-let-7c-5p, hsa-miR-23b-3p, hsa-miR-519a-3p, hsa-miR-424-3p, hsa-miR-181a-5p, hsa-miR-205-5p, hsa-miR-1-3p, hsa-miR-146b-5p
